Disease: pachyonychia congenita 3
Species: Homo sapiens
Database: GenCC gene-disease validity submissions
Identifier: MONDO:0014324

Genes (1):
- KRT6A (keratin 6A): strong (autosomal dominant, Genomics England PanelApp); strong (autosomal dominant, Labcorp Genetics (formerly Invitae)) PMID:10953016 PMID:16250206; strong (autosomal dominant, PanelApp Australia) PMID:21326300
